2-oxoglutarate-dependent dioxygenase activity
Caenorhabditis elegans, Gene Ontology annotations

Catalysis of the reaction: A + 2-oxoglutarate + O2 = B + succinate + CO2. This is an oxidation-reduction (redox) reaction in which hydrogen or electrons are transferred from 2-oxoglutarate and one other donor, and one atom of oxygen is incorporated into each donor.

Identifier: GO:0016706
Synonyms: 2-oxoglutarate dioxygenase activity; oxidoreductase activity, acting on paired donors, with incorporation or reduction of molecular oxygen, 2-oxoglutarate as one donor, and incorporation of one atom each of oxygen into both donors
Parent terms: is a oxidoreductase activity, acting on paired donors, with incorporation or reduction of molecular oxygen; is a dioxygenase activity
Child terms with annotated genes: gamma-butyrobetaine dioxygenase activity (1); procollagen-lysine 5-dioxygenase activity (1); peptidyl-proline dioxygenase activity (8); histone H4R3 demethylase activity (1); histone H3K4me/H3K4me2/H3K4me3 demethylase activity (2); oxidative RNA demethylase activity (1); broad specificity oxidative DNA demethylase activity (1); histone H4K20 demethylase activity (1); phytanoyl-CoA dioxygenase activity (3); trimethyllysine dioxygenase activity (1); histone H3K36 demethylase activity (4); peptidyl-aspartic acid 3-dioxygenase activity (1); peptidyl-lysine 5-dioxygenase activity (1); histone H3K27me2/H3K27me3 demethylase activity (5); peptidyl-arginine 3-dioxygenase activity (1); histone H3K9me2/H3K9me3 demethylase activity (1); DNA N6-methyladenine demethylase activity (1)
Aspect: molecular function
Evidence codes: IBA biological aspect of ancestor; IEA electronic annotation; ISS sequence or structural similarity

Genes annotated directly (4):
- alkb-7 (Alpha-ketoglutarate-dependent dioxygenase AlkB-like domain-containing protein): enables, IBA
- jmjc-1 (Bifunctional lysine-specific demethylase and histidyl-hydroxylase NO66): enables, ISS
- jmjd-4 (Jumonji domain-containing protein 4): enables, IBA
- nmad-1 (DNA N6-methyl adenine demethylase): enables, IBA

Genes annotated directly: enables, IEA (9):
- alkb-1 (Fe2OG dioxygenase domain-containing protein)
- alkb-8 (Fe2OG dioxygenase domain-containing protein)
- B0564.2 (Fe2OG dioxygenase domain-containing protein)
- C14E2.4 (Fe2OG dioxygenase domain-containing protein)
- C17G10.1 (uS12 prolyl 3-hydroxylase)
- gbh-2 (Trimethyllysine dioxygenase, mitochondrial)
- phy-3 (Fe2OG dioxygenase domain-containing protein)
- phy-4 (Fe2OG dioxygenase domain-containing protein)
- Y43F8B.19 (Fe2OG dioxygenase domain-containing protein)

Further genes annotated to more specific terms (20):
jmjd-3.2, jmjd-5, egl-9, dpy-18, K09A9.6, let-268, ZK550.6, jhdm-1, jmjd-3.1, utx-1, gbh-1, rbr-2, jmjd-3.3, psr-1, phy-2, jmjd-2, jmjd-1.2, dpy-21, F42G2.7, phyh-1
